GO term: mesodermal-endodermal cell signaling
Species: Sus scrofa
Database: Gene Ontology annotations
Description: Any process that mediates the transfer of information from mesodermal cells to endodermal cells.
Identifier: GO:0003131
Synonyms: mesodermal-endodermal cell signalling
Parent terms: is a cell-cell signaling
Aspect: biological process
Evidence codes: IEA electronic annotation

Genes annotated directly (1):
- HMGA2 (high mobility group AT-hook 2): involved in, IEA
